positive regulation of microglial cell activation (GO:1903980)
Homo sapiens, miEAA, GO Annotations indirect mature

microRNAs (19):
- hsa-miR-4318
- hsa-miR-4769-5p
- hsa-miR-6778-5p
- hsa-miR-134-3p
- hsa-miR-223-3p
- hsa-miR-6758-3p
- hsa-miR-6716-5p
- hsa-miR-24-3p
- hsa-miR-1233-5p
- hsa-miR-4648
- hsa-miR-4511
- hsa-miR-186-3p
- hsa-miR-3185
- hsa-miR-216a-5p
- hsa-miR-26b-5p
- hsa-miR-539-5p
- hsa-miR-4654
- hsa-miR-34a-5p
- hsa-miR-122-5p
